# OBSCN

Organism: Homo sapiens
Source: Harmonizome dataset KEA Substrates of Kinases
Set type: kinase
Association: substrate-kinase associations from low-throughput or high-throughput phosphoproteomics data
Measurement: association by data aggregation

obscurin, cytoskeletal calmodulin and titin-interacting RhoGEF. The obscurin gene spans more than 150 kb, contains over 80 exons and encodes a protein of approximately 720 kDa. The encoded protein contains 68 Ig domains, 2 fibronectin domains, 1 calcium/calmodulin-binding domain, 1 RhoGEF domain with an associated PH domain, and 2 serine-threonine kinase domains. This protein belongs to the family of giant sacromeric signaling proteins that includes titin and nebulin, and may have a role in the organization of myofibrils during assembly and may mediate interactions between the sarcoplasmic reticulum and myofibrils. Alternatively spliced transcript variants encoding different isoforms have been identified. [provided by RefSeq, Jul 2008] (NCBI Entrez Gene Database, 84033)

Genes (2):
MYH2 TTN

Link: http://www.ncbi.nlm.nih.gov/gene/84033
